# GO0001822 kidney development

Organism: Rattus norvegicus
Source: miEAA, miRWalk GO mature

microRNAs (7):
- rno-miR-1-3p
- rno-miR-146a-5p
- rno-miR-15b-5p
- rno-miR-16-5p
- rno-miR-221-3p
- rno-miR-222-3p
- rno-miR-29a-3p
